Organism: Homo sapiens
Source: GeneSigDB
Tissue: Leukemia
Study organism: Human
Platform: affy_U133Plus2
Source paper: PMID 16652140, Table21

Genes (43):
ATP2B4, AZU1, BPI, BTG1, C11orf21, CAT, CD34, CEACAM6, CKB, CST7, CTSG, CXCR4, DUSP6, ELK3, FNBP1, HSPA6, ICAM3, ID1, IFI16, IGFBP7, LAPTM5, LST1, LYZ, MEF2C, MS4A3,
MYO1F, NFE2, NKG7, NUCB2, PLAC8, PRG2, PSTPIP1, PTGER4, RANBP2, RASGRP2, RNASE2, RNASE3, RUNX1T1, S100A8, SAMSN1, SELPLG, SLA, TRGC2

Signature: Leukemia_Dunne06_46genes
Table 2. Genes affected by AML1/MTG8 depletion in Kasumi-1 cells: oligonucleotide array analysis Changes in expression levels are shown as ratios between cells treated with active siRNA (siAGF1) and cells treated with control siRNAs (siAGF6  siGFP)  or mock-transfected cells. Genes also found to be affected by cDNA array analysis of AML1-MTG8-depleted Kasumi-1 cells are shown in bold  genes changed both in AML1/MTG8-depleted Kasumi-1 cells and AML blasts are underlined.
